Set: 15735009-Table2
Species: Homo sapiens
Database: Harmonizome dataset GeneSigDB Published Gene Signatures
Study: PMID:15735009
Link: http://genesigdb.org/genesigdb/signaturedetail.jsp?signatureId=15735009-Table2
Set type: PubMedID
Association: gene-PubMedID associations by PubMedID of publication reporting gene signature
Measurement: association by data aggregation

Genes (10):
CCN1 CCN2 CYP1B1 DUSP1 FOS JAG1 JUN MCL1 PPARG SLC2A1
